Neuropathic Pain
Homo sapiens, miEAA, HMDD precursor

microRNAs (13):
hsa-mir-134, hsa-mir-136, hsa-mir-145, hsa-mir-150, hsa-mir-154, hsa-mir-155, hsa-mir-183, hsa-mir-200c, hsa-mir-221, hsa-mir-23b, hsa-mir-28, hsa-mir-429, hsa-mir-93
